Stage IIA Colon Cancer AJCC v7
Homo sapiens, DisGeNET, all sources

UMLS: C2217035
Class: Neoplastic Process

Score below 0.1, mostly text-mined (10):
- SERPINA3 (serpin family A member 3)
- ACTG1 (actin gamma 1)
- ACTG2 (actin gamma 2, smooth muscle)
- CEACAM5 (CEA cell adhesion molecule 5)
- GUCY2C (guanylate cyclase 2C)
- FHL5 (four and a half LIM domains 5)
- ACOT7 (acyl-CoA thioesterase 7)
- ACTBL2 (actin beta like 2)
- POTEKP (POTE ankyrin domain family member K, pseudogene)
- POTEM (POTE ankyrin domain family member M)
